Disease: autosomal dominant nonsyndromic deafness 6
Species: Homo sapiens
Database: Alliance of Genome Resources disease annotations
Description: An autosomal dominant nonsyndromic deafness that is characterized by prelingual onset and low frequency progressive hearing loss and has material basis in mutation in the WFS1 gene on chromosome 4p16.
Identifier: DOID:0110584
Synonyms: autosomal dominant deafness 6; AUTOSOMAL DOMINANT NONSYNDROMIC HEARING LOSS 6; Deafness, Autosomal Dominant 14; Deafness, Autosomal Dominant 38; DFNA14; DFNA38
Parent terms: is a autosomal dominant nonsyndromic deafness
Evidence codes: IAGP association of genotype and phenotype

Associated genes (1):
- WFS1 (wolframin ER transmembrane glycoprotein): implicated, IAGP
